# GOBP_PYRIMIDINE_RIBONUCLEOSIDE_TRIPHOSPHATE_METABOLIC_PROCESS

Organism: Mus musculus
Source: MSigDB 2026.2.Mm, GO biological process

pyrimidine ribonucleoside triphosphate metabolic process

Members (19):
- Ak3 (adenylate kinase 3)
- Cad (carbamoyl-phosphate synthetase 2, aspartate transcarbamylase, and dihydroorotase)
- Cmpk1 (cytidine/uridine monophosphate kinase 1)
- Ctps1 (cytidine 5'-triphosphate synthase 1)
- Ctps2 (cytidine 5'-triphosphate synthase 2)
- Dhodh (dihydroorotate dehydrogenase)
- Entpd4 (ectonucleoside triphosphate diphosphohydrolase 4)
- Entpd7 (ectonucleoside triphosphate diphosphohydrolase 7)
- Nme1 (NME/NM23 nucleoside diphosphate kinase 1)
- Nme2 (NME/NM23 nucleoside diphosphate kinase 2)
- Nme3 (NME/NM23 nucleoside diphosphate kinase 3)
- Nme4 (NME/NM23 nucleoside diphosphate kinase 4)
- Nme5 (NME/NM23 family member 5)
- Nme6 (NME/NM23 nucleoside diphosphate kinase 6)
- Nme7 (NME/NM23 family member 7)
- Nme9 (NME/NM23 family member 9)
- Uck1 (uridine-cytidine kinase 1)
- Uck2 (uridine-cytidine kinase 2)
- Umps (uridine monophosphate synthetase)

Exact source: GO:0009208
